LMTK2 (lemur tail kinase 2)
Homo sapiens, KEA3, mentha library

Content: binding partners from mentha

Interacting proteins (16):
- CDK5 (cyclin dependent kinase 5)
- PPP1CC (protein phosphatase 1 catalytic subunit gamma)
- PPP1CA (protein phosphatase 1 catalytic subunit alpha)
- STYX (serine/threonine/tyrosine interacting protein)
- PPP1R3A (protein phosphatase 1 regulatory subunit 3A)
- SORT1 (sortilin 1)
- PTPDC1 (protein tyrosine phosphatase domain containing 1)
- MTMR6 (myotubularin related protein 6)
- CDC25C (cell division cycle 25C)
- CAMK2D (calcium/calmodulin dependent protein kinase II delta)
- TPTE2 (transmembrane phosphoinositide 3-phosphatase and tensin homolog 2)
- MYO6 (myosin VI)
- PPP1R2 (protein phosphatase 1 regulatory inhibitor subunit 2)
- LMTK2 (lemur tail kinase 2)
- CDC14A (cell division cycle 14A)
- SLC34A2 (solute carrier family 34 member 2)
